# GOBP_REGULATION_OF_UNSATURATED_FATTY_ACID_BIOSYNTHETIC_PROCESS

Organism: Mus musculus
Source: MSigDB 2026.2.Mm, GO biological process

regulation of unsaturated fatty acid biosynthetic process

Members (17):
Mapk9, Pla2g3, Ptgs2, Abcd2, Il1b, Fabp5, Avpr1a, Pla2g4a, Avp, Abcd1, Edn1, Edn2, Plaa, Pibf1, Sirt1, Anxa1, Cd74

Exact source: GO:2001279
